GO term: amine transport
Species: Caenorhabditis elegans
Database: Gene Ontology annotations
Description: The directed movement of amines, including polyamines, organic compounds containing one or more amino groups, into, out of or within a cell, or between cells, by means of some agent such as a transporter or pore.
Identifier: GO:0015837
Parent terms: is a nitrogen compound transport
Child terms with annotated genes: aminergic neurotransmitter loading into synaptic vesicle (1)
Aspect: biological process
Evidence codes: IMP mutant phenotype

Genes annotated directly (1):
- dat-1 (Sodium-dependent dopamine transporter): involved in, IMP PMID:11867711

Further genes annotated to more specific terms (1):
cat-1
